MP_INCREASED_CENTRAL_MEMORY_CD8_POSITIVE_ALPHA_BETA_T_CELL_NUMBER
Mus musculus, MSigDB 2026.2.Mm, Mammalian Phenotype Ontology

increased number of CD8-positive, alpha beta memory T cells with the phenotype CCR7-positive, CD127-positive, CD45RO-positive, and CD25-negative

Exact source: MP:0010847

Members (35):
- Rac2 (Rac family small GTPase 2)
- Snrnp40 (small nuclear ribonucleoprotein 40 (U5))
- Diaph1 (diaphanous related formin 1)
- Rasgrp1 (RAS guanyl releasing protein 1)
- Dock2 (dedicator of cyto-kinesis 2)
- Ptprc (protein tyrosine phosphatase receptor type C)
- Ikzf1 (IKAROS family zinc finger 1)
- Stk4 (serine/threonine kinase 4)
- Ctsl (cathepsin L)
- Gk5 (glycerol kinase 5)
- Dclre1c (DNA cross-link repair 1C)
- Cd3e (CD3 antigen, epsilon polypeptide)
- Nup210 (nucleoporin 210)
- Cd8b1 (CD8 subunit beta 1)
- Dicer1 (dicer 1, ribonuclease type III)
- Themis (thymocyte selection associated)
- Ppp3cb (protein phosphatase 3, catalytic subunit, beta isoform)
- Inpp5d (inositol polyphosphate-5-phosphatase D)
- Itk (IL2 inducible T cell kinase)
- Ptpn6 (protein tyrosine phosphatase, non-receptor type 6)
- Zap70 (zeta-chain (TCR) associated protein kinase)
- Stat5b (signal transducer and activator of transcription 5B)
- Lig4 (ligase IV, DNA, ATP-dependent)
- Nfkb1 (nuclear factor of kappa light polypeptide gene enhancer in B cells 1, p105)
- Prkdc (protein kinase, DNA activated, catalytic polypeptide)
- Fgl1 (fibrinogen-like protein 1)
- Vav1 (vav guanine nucleotide exchange factor 1)
- Zbtb1 (zinc finger and BTB domain containing 1)
- Dock8 (dedicator of cytokinesis 8)
- Cimap2 (ciliary microtubule associated protein 2)
- Atm (ataxia telangiectasia mutated)
- Pnp (purine-nucleoside phosphorylase)
- Tap2 (transporter 2, ATP-binding cassette, sub-family B (MDR/TAP))
- Rag1 (recombination activating 1)
- Lmbr1l (limb region 1 like)
